Organism: Mus musculus
Source: MSigDB 2026.2.Mm, Mammalian Phenotype Ontology

Members (6):
C1ql2, Cacna1a, Ccr10, Cntnap1, Gars1, Thoc2

Gene list: MP_IMPAIRED_FINE_MOTOR_COORDINATION
reduced ability to coordinate movement of small muscle groups
Exact source: MP:0014587
